Organism: Homo sapiens
Source: Gene Ontology annotations
Aspect: biological process
Evidence codes: ISS sequence or structural similarity

Genes annotated directly (1):
- TNFSF4 (TNF superfamily member 4): involved in, ISS

GO term: positive regulation of CD4-positive, alpha-beta T cell costimulation
Any process that activates or increases the frequency, rate or extent of CD4-positive, alpha-beta T cell costimulation.
Identifier: GO:1900281
Synonyms: positive regulation of CD4-positive, alpha beta T cell costimulation; up regulation of CD4-positive, alpha beta T cell costimulation; up-regulation of CD4-positive, alpha beta T cell costimulation; upregulation of CD4-positive, alpha beta T cell costimulation
Parent terms: is a regulation of CD4-positive, alpha-beta T cell costimulation; is a positive regulation of CD4-positive, alpha-beta T cell activation; is a positive regulation of T cell costimulation
Regulates: positively regulates CD4-positive, alpha-beta T cell costimulation
